Structure: sympathetic neuron
Species: Danio rerio
Database: Alliance of Genome Resources curated wild-type expression
Description: Sympathetic neurons are part of the sympathetic nervous system and are primarily adrenergic producing the neurotransmitter noradrenalin along with other neuropeptides.
Identifier: ZFA:0005777
Parent terms: is a autonomic neuron; part of sympathetic nervous system
Aspect: zebrafish anatomy

Genes expressed here (3):
- dbh (dopamine beta-hydroxylase (dopamine beta-monooxygenase)): (Hatching:Long-pec, RNA in situ) PMID:23667588
- phox2bb (paired like homeobox 2Bb): (Hatching:Long-pec, RNA in situ) PMID:23667588
- th (tyrosine hydroxylase): (Larval:Day 4, RNA in situ) PMID:25607881; (Hatching:Long-pec, RNA in situ) PMID:23667588; 4 more
